# KLF14 (KLF transcription factor 14)

Organism: Homo sapiens
Source: ChEA3 tissue library, lymphatic
Content: genes co-expressed with the factor in samples of this tissue

Co-expressed genes (300):
ADRA1B, ARHGEF40, PITPNM3, MMP8, HMOX1, ETS2, CSF3R, SLC16A9, CDH4, JDP2, NDST1, AC008984.7, AIF1L, CDK2AP2P3, PLXNB2, TLNRD1, IL1R2, STAB1, PTGER4P3, NOX5, RTN1, CLMP, RASL11B, MAFB, AFAP1L2,
TMTC1, GRN, PCDH7, PTGER4P2, OR2AJ1, RPS23P10, OR52K3P, MTND5P32, CD36, AP2A2, EFHD2, HK3, NR5A1, NLRC4, FAM89A, C2CD2, ITGA1, SLC11A1, OSCAR, TAS2R40, SDC3, TBX2, CEACAM4, GDPD2, EPHA8,
RAPH1, IL34, TIMP3, PDGFRA, FHOD1, HCK, S100A12, RP11-676B18.2, ADAMTS2, OR5G1P, TNS3, VSTM1, C1QC, DPRXP2, CEACAM8, PROK2, NKX2-5, LRRC25, VNN1, HS3ST3A1, ADRA2B, C1QA, SH3BP2, OR5G3, OR5BQ1P,
NRCAM, EIF4A1P1, PCDH17, APLNR, PHC2, ARHGAP23, NPL, MESTP1, FCGRT, CCDC68, OR5BP1P, IGFBP2, OLFM4, NFE2, SEMA3D, KCNJ5, CFP, RP11-652G5.2, SERPINA5, SERPINB6, MTRF1LP2, OLFML2A, RP11-3B12.4, CXCR2P1, STAB2,
LAMC3, DNASE1L3, PLD3, RP11-809H16.3, AMHR2, KAZALD1, CDK2AP2P2, CDCP2, CRHBP, CSF1R, DAAM2, NUP58P1, PTPRH, SLC25A37, MTCO2P5, AGFG1, FCGR3B, INSR, PEAK1, CREB5, FPR1, RP11-807H22.6, RP11-335M9.1, PDLIM2, RP11-526I8.2,
ACSL1, RP11-848G14.5, RP13-52K8.1, SLC19A1, NKX2-3, IGKV6D-41, DEFA3, MYO5BP1, DYSF, RP3-400B16.2, CD163, OR7E93P, NAIP, C1QB, RNFT1P2, EFHD1, KIF17, AQP9, DAB2, CLEC2A, RPL39P31, CASP5, WDR86, RP11-649E7.8, CREG1,
P2RY13, PADI2, SPI1, SSC5D, CCNG1P1, TIMP2, MEST, RBMS1P1, NPY1R, CMKLR1, CXCR1, RNF149, KCNT1, NADK, AC004069.1, CAMKK2, RP11-307O1.1, TNS1, EHBP1L1, GPBAR1, GSDMC, P2RY6, STRN4, NCF2, DUSP7,
RP11-925D8.3, IGLV3-16, FBLN5, OR5AO1P, TCHH, S100A8, AC255361.1, CEACAM3, PLEKHG5, SLIT2, RP5-862P8.3, EMILIN1, OR5G5P, HAUS1P3, GDPD5, ADAMTS5, TFE3, FIGN, RP11-413E1.2, TBCAP2, RP11-297K7.1, SAT1, AC019084.7, RP11-1110J8.1, RP11-697H9.5,
HYAL2, CST3, AL022345.7, GIPC2, RP1-152L7.9, RENBP, LILRB5, FRZB, ADGRE2, IFNGR2, RAPGEF5, PRKAR2B, COLGALT1, SNX5, CD5L, RGL1, FRMD3, LILRB2, AC007908.1, ATG16L2, KAZN, VN1R85P, MYH9, P3H2, GP9,
DPY19L2P5, OR5B1P, ELANE, SDK1, COTL1, ARSI, LRRFIP2, SLC40A1, RP1-229K20.8, OPCML, IFNK, ST3GAL4, RP11-697E2.7, GAS7, LRP1, PRDM12, FAM120A, MNDA, CXCR2, TACC1, AL355480.3, RP11-169K17.2, RP11-798K23.5, ARHGAP28, FAM9A,
CD300E, NAMPT, RP11-889L3.1, RP11-648L3.1, RP11-93M12.1, EMID1, SLITRK2, WSCD1, RBM22P3, RP11-330C7.4, ANKDD1A, ASAP1, CXCL6, NETO2, SLC38A11, MEFV, AC073850.6, IGHV1OR16-3, GATA6, ZYX, FGF12, NTN4, PI4K2A, RPS12P24, WSB1,
CCM2L, RP11-541E12.1, RUSC2, NES, SIGLEC9, PTPRB, SCRT2, RP11-44F14.4, ZEB2, EPHA7, MTCO1P4, SYDE1, UBE2Z, TMED10P2, RP11-62G11.1, FCN1, RAB11FIP5, AC079199.2, MSL1, SOFU1, SIGLEC11, CNRIP1, TPO, SYNE1, TWIST2
